# rno-miR-203a-3p

Organism: Rattus norvegicus
Source: miRDB v6.0
Method: targets predicted by MirTarget, scored from 50 to 100; a score above 80 is most likely real

Predicted targets, score 80 to 90 (83):
- Sec24d (SEC24 homolog D, COPII component)
- Ptch2 (patched 2)
- Hrk (harakiri, BCL2 interacting protein)
- Arhgap12 (Rho GTPase activating protein 12)
- Slc17a6 (solute carrier family 17 member 6)
- Dgkz (diacylglycerol kinase zeta)
- Naa50 (N(alpha)-acetyltransferase 50, NatE catalytic subunit)
- Aak1 (AP2 associated kinase 1)
- Adamts15 (ADAM metallopeptidase with thrombospondin type 1 motif, 15)
- Clock (clock circadian regulator)
- Plcxd3 (phosphatidylinositol-specific phospholipase C, X domain containing 3)
- Cd38 (CD38 molecule)
- Rhoq (ras homolog family member Q)
- Prpf19 (pre-mRNA processing factor 19)
- Gpatch1 (G patch domain containing 1)
- Dpys (dihydropyrimidinase)
- Thrap3 (thyroid hormone receptor associated protein 3)
- Zbed4 (zinc finger, BED-type containing 4)
- Sowahc (sosondowah ankyrin repeat domain family member C)
- Azin1 (antizyme inhibitor 1)
- Lats2 (large tumor suppressor kinase 2)
- Fsaf1 (40S small subunit processome assembly factor 1)
- Rnf34 (ring finger protein 34)
- Klhl4 (kelch-like family member 4)
- Kcnq3 (potassium voltage-gated channel subfamily Q member 3)
- Slc25a46 (solute carrier family 25, member 46)
- Wsb1 (WD repeat and SOCS box-containing 1)
- Med14 (mediator complex subunit 14)
- Tada1 (transcriptional adaptor 1)
- Atp2c1 (ATPase secretory pathway Ca2+ transporting 1)
- Tusc2 (tumor suppressor 2, mitochondrial calcium regulator)
- Tardbp (TAR DNA binding protein)
- Phex (phosphate regulating endopeptidase X-linked)
- Galnt13 (polypeptide N-acetylgalactosaminyltransferase 13)
- Slc7a11 (solute carrier family 7 member 11)
- Clec5a (C-type lectin domain containing 5A)
- Col14a1 (collagen type XIV alpha 1 chain)
- Tpr (translocated promoter region, nuclear basket protein)
- Tnn (tenascin N)
- Cdh10 (cadherin 10)
- Ca5b (carbonic anhydrase 5B)
- Dlx5 (distal-less homeobox 5)
- Impa1 (inositol monophosphatase 1)
- Nlk (nemo like kinase)
- Col17a1 (collagen type XVII alpha 1 chain)
- Wrnip1 (WRN helicase interacting protein 1)
- Retreg1 (reticulophagy regulator 1)
- Robo2 (roundabout guidance receptor 2)
- Tmem47 (transmembrane protein 47)
- Adamts9 (ADAM metallopeptidase with thrombospondin type 1 motif, 9)
- Tp63 (tumor protein p63)
- Itpr2 (inositol 1,4,5-trisphosphate receptor, type 2)
- Gcm2 (glial cells missing transcription factor 2)
- Gxylt1 (glucoside xylosyltransferase 1)
- Colec10 (collectin subfamily member 10)
- Stradb (STE20 related adaptor beta)
- Ppil4 (peptidylprolyl isomerase like 4)
- Prkar2b (protein kinase cAMP-dependent type II regulatory subunit beta)
- Ran (RAN, member RAS oncogene family)
- Chac2 (ChaC glutathione specific gamma-glutamylcyclotransferase 2)
- Cops7b (COP9 signalosome subunit 7B)
- Nlrp1a (NLR family, pyrin domain containing 1A)
- Mtpap (mitochondrial poly(A) polymerase)
- Kdf1 (keratinocyte differentiation factor 1)
- Steap3 (STEAP3 metalloreductase)
- Hadhb (hydroxyacyl-CoA dehydrogenase trifunctional multienzyme complex subunit beta)
- Lrrc40 (leucine rich repeat containing 40)
- C3h11orf91 (similar to human chromosome 11 open reading frame 91)
- Dusp5 (dual specificity phosphatase 5)
- Tada2b (transcriptional adaptor 2B)
- Necap1 (NECAP endocytosis associated 1)
- Gatm (glycine amidinotransferase)
- Lhcgr (luteinizing hormone/choriogonadotropin receptor)
- Fam180a (family with sequence similarity 180, member A)
- Dr1 (down-regulator of transcription 1)
- Csrnp2 (cysteine and serine rich nuclear protein 2)
- Naa30 (N(alpha)-acetyltransferase 30, NatC catalytic subunit)
- Kif2a (kinesin family member 2A)
- Btg1b (BTG anti-proliferation factor 1B)
- Sorcs3 (sortilin-related VPS10 domain containing receptor 3)
- Clic2 (CLIC family member 2)
- Fgg (fibrinogen gamma chain)
- Gpr180 (G protein-coupled receptor 180)

Predicted targets, score 90 to 100 (47):
- Aff4 (ALF transcription elongation factor 4)
- Anks1b (ankyrin repeat and sterile alpha motif domain containing 1B)
- Bicral (BICRA like chromatin remodeling complex associated protein)
- Cacna2d1 (calcium voltage-gated channel auxiliary subunit alpha2delta 1)
- Cdk14 (cyclin-dependent kinase 14)
- Cilk1 (ciliogenesis associated kinase 1)
- Crebrf (CREB3 regulatory factor)
- Csn2 (casein beta)
- Ctss (cathepsin S)
- Dcaf10 (DDB1 and CUL4 associated factor 10)
- Dgkb (diacylglycerol kinase, beta)
- Dis3 (DIS3 exosome endoribonuclease and 3'-5' exoribonuclease)
- Etv1 (ETS variant transcription factor 1)
- Gabarapl1 (GABA type A receptor associated protein like 1)
- Gabra1 (gamma-aminobutyric acid type A receptor subunit alpha 1)
- Herpud2 (HERPUD family member 2)
- Krt1 (keratin 1)
- Lratd1 (LRAT domain containing 1)
- Lrrtm2 (leucine rich repeat transmembrane neuronal 2)
- Lypla1 (lysophospholipase 1)
- Mafk (MAF bZIP transcription factor K)
- Map1b (microtubule-associated protein 1B)
- Marveld2 (MARVEL domain containing 2)
- Mex3c (mex-3 RNA binding family member C)
- Morf4l1 (mortality factor 4 like 1)
- Morf4l2 (mortality factor 4 like 2)
- Myzap (myocardial zonula adherens protein)
- Npl (N-acetylneuraminate pyruvate lyase)
- Pdap1 (PDGFA associated protein 1)
- Plpp3 (phospholipid phosphatase 3)
- Postn (periostin)
- Prkag2 (protein kinase AMP-activated non-catalytic subunit gamma 2)
- Prkcb (protein kinase C, beta)
- Ptp4a1 (protein tyrosine phosphatase 4A1)
- Rab10 (RAB10, member RAS oncogene family)
- S1pr1 (sphingosine-1-phosphate receptor 1)
- Scn2a (sodium voltage-gated channel alpha subunit 2)
- Sema5a (semaphorin 5A)
- Sim1 (SIM bHLH transcription factor 1)
- Slc12a2 (solute carrier family 12 member 2)
- Slc9a5 (solute carrier family 9 member A5)
- Spock3 (SPARC/osteonectin, cwcv and kazal like domains proteoglycan 3)
- Tbk1 (TANK-binding kinase 1)
- Tnpo1 (transportin 1)
- Vsnl1 (visinin-like 1)
- Wdfy3 (WD repeat and FYVE domain containing 3)
- Zmpste24 (zinc metallopeptidase STE24)

Transcript models since retired from RefSeq, score 80 or more (2):
- NM_001014030
- NM_001106690
